Organism: Escherichia coli K-12 MG1655
Source: iModulonDB, dataset modulome
Method: independent component analysis of an RNA expression compendium
Expression variance explained: 1.97%

Member genes:
- ilvI (b0077): acetolactate synthase/acetohydroxybutanoate synthase, catalytic subunit [Coenzyme transport and metabolism]
- ilvH (b0078): acetolactate synthase/acetohydroxybutanoate synthase, regulatory subunit [Amino acid transport and metabolism]
- aroP (b0112): aromatic amino acid:H(+) symporter AroP [Intracellular trafficking, secretion, and vesicular transport]
- dadA (b1189): D-amino acid dehydrogenase [Amino acid transport and metabolism]
- dadX (b1190): alanine racemase 2 [Amino acid transport and metabolism]
- dtpA (b1634): dipeptide/tripeptide:H(+) symporter DtpA [Intracellular trafficking, secretion, and vesicular transport]
- tyrP (b1907): tyrosine:H(+) symporter [Amino acid transport and metabolism]
- eco (b2209): serine protease inhibitor ecotin [Cell wall/membrane/envelope biogenesis]
- alaE (b2670): L-alanine exporter [Intracellular trafficking, secretion, and vesicular transport]
- sdaC (b2796): serine:H(+) symporter SdaC [Amino acid transport and metabolism]
- sdaB (b2797): L-serine deaminase II [Amino acid transport and metabolism]
- yqeG (b2845): putative transporter YqeG [Amino acid transport and metabolism]
- livF (b3454): branched chain amino acid/phenylalanine ABC transporter ATP binding subunit LivF [Inorganic ion transport and metabolism]
- livG (b3455): branched chain amino acid/phenylalanine ABC transporter ATP binding subunit LivG [Inorganic ion transport and metabolism]
- livM (b3456): branched chain amino acid/phenylalanine ABC transporter membrane subunit LivM [Inorganic ion transport and metabolism]
- livH (b3457): branched chain amino acid/phenylalanine ABC transporter membrane subunit LivH [Amino acid transport and metabolism]
- livK (b3458): L-leucine/L-phenylalanine ABC transporter periplasmic binding protein [Amino acid transport and metabolism]
- livJ (b3460): branched chain amino acid/phenylalanine ABC transporter periplasmic binding protein [Amino acid transport and metabolism]
- yhjE (b3523): putative transporter YhjE [Inorganic ion transport and metabolism]
- kbl (b3617): 2-amino-3-ketobutyrate CoA ligase [Coenzyme transport and metabolism]
- ilvC (b3774): ketol-acid reductoisomerase (NADP(+)) [Amino acid transport and metabolism]
- yjbJ (b4045): putative stress response protein [Function unknown]

iModulon: Lrp iModulon
Regulator: Lrp
Function: Global regulation of amino acid biosynthesis/catabolism, stationary phase, nutrient transport, pili synthesis, 1-carbon metabolism
Category: Amino Acid Metabolism
Overlap with the known regulon: precision 55%, recall 17%
